Organism: Candida albicans SC5314
Source: Candida Genome Database phenotype annotations

Genes whose perturbation gives this phenotype (2):
- CRP1 (Crp1p): null, heterozygous diploid, classical genetics PMID:10737803
- CUP1 (Cup1p): null, heterozygous diploid, classical genetics PMID:10737803

Phenotype: metal resistance: normal (copper)
Parent terms: is a metal resistance: normal
